ovarian dysgenesis 7
Homo sapiens, Alliance of Genome Resources disease annotations

A 46 XX gonadal dysgenesis that has material basis in homozygous mutation in the MRPS22 gene on chromosome 3q23.

Identifier: DOID:0080499
Synonyms: ODG7
Parent terms: is a autosomal recessive disease; is a 46 XX gonadal dysgenesis
Evidence codes: IAGP association of genotype and phenotype

Associated genes (1):
- MRPS22 (mitochondrial ribosomal protein S22): implicated, IAGP
